Organism: Homo sapiens
Source: KEA3, GTEx.coexp library
Content: genes co-expressed with the kinase across GTEx samples

Co-expressed genes (300):
RBAKDN, CYLC1, DYNLRB2, TEX50, LYZL1, C12orf42, SPATA33, LINC00927, LINC00454, PAGE3, SMG7-AS1, TEX53, IQCF1, CHCT1, CFAP184, LINC00442, TNP1, CDIPTOSP, MAP3K14-AS1, ACTRT3, PHF7, TULP2, MOV10L1, TMEM270, ZBTB20-AS1,
EXD1, ACTRT2, LINC01005, NUTM1, LINC01744, WBP2NL, NPIPB6, SPMAP2, LEMD1, C2orf78, CIBAR1P2, GARIN5A, LINC02369, SPMIP5, LINC01723, LINC02492, TMEM31, LYZL2, SPATA31F1, SPATA12, FNDC11, CRISP2, FAM238A, TTTY12, SPATA46,
FAM229A, SORCS3-AS1, AKAP14, MROH7, CIMIP2C, SPATA31F3, TPPP2, ZMYND10, DSCR8, SPATA31C2, FSCN3, MISFA, SLFNL1, SPATA3, LINC01682, CIMIP2A, LINC01729, DRICH1, CCDC87, TEKT3, YBX2, SPATA31D1, ODF2, HMGB4, PRSS37,
IRGC, FSCB, C16orf95, DSCR9, TTLL10, ZNF32-AS3, LRRC74A, DDX53, ACTL9, KIRREL3-AS2, DNAJB8, LINC00616, ERICH2, C16orf90, SPATA31C1, BANF2, SPACA1, SPATA31J1, SPANXN3, DCAF1, AKAP4, CFAP97D1, LINC02901, GAPDHS, CCDC185,
PAOX, ATXN3L, LINC00919, FAM221B, IZUMO2, CATSPERZ, CCDC27, GPR137, CLPB, PFN4, MLF1, SPANXD, SPPL2C, TSGA13, C1orf56, SPACA7, BPIFA3, SPEM2, TEX46, BTG4, CSMD2-AS1, TSKS, CPA5, SPATA3-AS1, STPG3,
DNAJB3P, ERICH6, RFPL3S, IQCF5, TXNDC8, DNAJC5B, SRRM5, TMEM191C, DNAJB7, LRRC27, TBATA, CFAP144P1, LINC01471, SPATA31D3, MEX3B, SPATA32, LINC00642, NRAV, TEX35, TCP11, TMEM239, UBE2DNL, ZNRF4, VWA3B, CCER1,
CCDC157, PRM1, C16orf82, ACTL7A, PPP1R2C, SMCP, TGIF2LY, GPX4, RGS22, FANCD2OS, H1-7, KLHL10, C10orf62, TMCO5A, IQCF2, TMEM210, ACRV1, DUSP15, ETV2, SPZ1, PSD2-AS1, IL13, LINC00851, SPACA3, ODF1,
GGN, DNAJB8-AS1, TBC1D28, CCNY, SPATA31H1, GARIN1B, RGSL1, ACTL7B, MEX3D, GABRG3-AS1, LINC01525, PWRN2, LYZL4, OAZ3, CCDC188, SPATA24, TSACC, PMFBP1, GARIN3, CALR3, OXCT2, PHACTR2-AS1, C11orf42, TEX38, COX8C,
CCDC158, SPATA19, FBXW5, LINC01191, TBC1D21, LINC01820, IZUMO4, LINC00906, SYCE3, RNF133, SPMIP9, FAM47B, SPACA4, ACTL10, SPEM1, C3orf22, LINC01095, ROCK1P1, LEF1-AS1, ADIG, GSG1, SPATA42, RNF148, LINC00917, VRK3,
SMKR1, UBL4B, C5orf52, ANKMY1, FAM230I, FAM187B, NT5C1B, GARIN5B, H2AP, CFAP100-DT, DDI1, IQCF5-AS1, CXorf66, TEX44, PCYT2, PDCL2, TBC1D3P2, DRC5, ALKBH7, TMEM191A, CCDC70, CCDC196, CIMIP4, MEX3C, GOLGA2P9,
CCDC116, LINC00301, FAM47C, TSSK1B, TMCO2, ADAD2, RNASE11, TIMD4, MARCHF10, CBY2, SCP2D1, NUPR2, LINC01655, FAM217A, C20orf141, BRWD1-AS2, LINC00347, GTSF1, FBXO24, PCSK4, TSPAN16, RPL10L, CCDC182, ABHD1, PHKG2,
SAXO5, ZC3H11D, C16orf96, IGSF11-AS1, IRAG1-AS1, CTAGE1, MACROD2-AS1, PROCA1, TCP10L, GTSF1L, LINC00658, PACRG-AS2, OR2H1, ISG20L2, CATSPER4, SPANXN5, SUN5, ACSBG2, CCDC54, FNDC8, EFCAB6, CT83, RNF151, IQCF3, CABYR

Kinase: TSSK6 (testis specific serine kinase 6)
